MP:0001384 abnormal pup retrieval
Mus musculus, Enrichr library MGI Mammalian Phenotype 2017

Set type: genes associated with a phenotype

Genes (15):
- Fosb (Fos B proto-oncogene, AP-1 transcription factor subunit)
- Oca2 (oculocutaneous albinism II)
- Tph2 (tryptophan hydroxylase 2)
- Peg3 (paternally expressed 3)
- Prlr (prolactin receptor)
- Oxtr (oxytocin receptor)
- Thra (thyroid hormone receptor alpha)
- Gnal (guanine nucleotide binding protein, alpha stimulating, olfactory type)
- Map6 (microtubule-associated protein 6)
- Shank2 (SH3 and multiple ankyrin repeat domains 2)
- Mbd2 (methyl-CpG binding domain protein 2)
- Mest (mesoderm specific transcript)
- Gabrd (gamma-aminobutyric acid (GABA) A receptor, subunit delta)
- Grin1 (glutamate receptor, ionotropic, NMDA1 (zeta 1))
- Esr1 (estrogen receptor 1 (alpha))
